Compound: drospirenone
Species: Homo sapiens
Database: Probes & Drugs

Targets (9):
- ABCB11 (ATP binding cassette subfamily B member 11): cellular pActivity 4.79
- HTR2A (5-hydroxytryptamine receptor 2A): cellular pActivity 4.62
- PGR (progesterone receptor): agonist; biochemical pActivity 7.78; drug target
- ABCC4 (ATP binding cassette subfamily C member 4 (PEL blood group)): cellular pActivity 4.42
- CHRM2 (cholinergic receptor muscarinic 2): cellular pActivity 4.89
- NR3C1 (nuclear receptor subfamily 3 group C member 1): binding agent; biochemical pActivity 7.11
- HTR2B (5-hydroxytryptamine receptor 2B): cellular pActivity 4.58
- NR3C2 (nuclear receptor subfamily 3 group C member 2): antagonist; drug target
- AR (androgen receptor): antagonist; biochemical pActivity 6.2
